Organism: Mus musculus
Source: miEAA, miRTarBase mature

microRNAs (6):
- mmu-miR-466l-5p
- mmu-miR-466k
- mmu-miR-466d-5p
- mmu-miR-129-5p
- mmu-miR-30e-5p
- mmu-miR-466i-5p

microRNA set: Phactr3
